Transcription factor: SKI (SKI proto-oncogene)
Organism: Homo sapiens
Source: TFLink, small- and large-scale evidence (part 3 of 3)

Targets, continued:
RADX RAF1 RAG1 RAI1 RAI14 RALA RALB RALGAPA1 RALGAPA2 RALGDS RALGPS1 RALGPS2 RALY RAN RANBP1 RANBP2 RANBP6 RANBP9 RANGAP1 RANGRF RAP1A RAP1B RAP1GAP2 RAP1GDS1 RAP2A
RAP2B RAP2C RAPGEF1 RAPGEF2 RAPGEF3 RAPGEF4 RAPH1 RARA RARB RARG RARS1 RARS2 RASA2 RASA3 RASAL1 RASAL2 RASAL3 RASD1 RASD2 RASGEF1B RASGEF1C RASGRF1 RASGRP1 RASGRP2 RASGRP3
RASGRP4 RASIP1 RASL10B RASL11A RASSF1 RASSF2 RASSF4 RASSF5 RASSF6 RASSF7 RASSF8 RAVER2 RB1 RB1CC1 RBBP5 RBBP7 RBBP9 RBCK1 RBFA RBKS RBL1 RBL2 RBM12 RBM14 RBM15
RBM15B RBM17 RBM18 RBM22 RBM23 RBM24 RBM25 RBM26 RBM27 RBM28 RBM3 RBM34 RBM38 RBM39 RBM4 RBM42 RBM45 RBM4B RBM5 RBM6 RBM7 RBM8A RBMS1 RBMS2 RBPJ
RBPMS RBSN RBX1 RC3H2 RCAN1 RCAN3 RCBTB1 RCBTB2 RCC1 RCC2 RCE1 RCHY1 RCL1 RCN1 RCOR1 RCOR2 RCOR3 RDH11 RDH14 RDH5 RDX REC8 RECQL4 REEP2 REEP3
REEP5 REEP6 REG4 REL RELA RELB RELL1 RELL2 RELN RELT REN REPIN1 REPS1 REPS2 RER1 RERE REST RETN RETREG1 RETREG2 RETREG3 RETSAT REV1 REV3L REXO1
REXO2 REXO4 REXO5 RFC1 RFC2 RFC3 RFC4 RFC5 RFESD RFFL RFK RFLNA RFT1 RFTN1 RFX1 RFX2 RFX3 RFX5 RFX7 RFX8 RFXANK RGL1 RGL2 RGL3 RGL4
RGMB RGN RGP1 RGPD8 RGS1 RGS10 RGS14 RGS16 RGS18 RGS19 RGS20 RGS3 RGS5 RGS9 RGS9BP RHBDD2 RHBDD3 RHBDF1 RHBDF2 RHCE RHEB RHEX RHNO1 RHOBTB1 RHOBTB3
RHOC RHOD RHOF RHOG RHOH RHOQ RHOT1 RHOT2 RHPN2 RIBC1 RIC1 RIC8A RIC8B RICTOR RIF1 RILP RILPL1 RILPL2 RIMOC1 RIN1 RIN3 RING1 RINL RINT1 RIOK1
RIPK1 RIPK2 RIPOR1 RIPOR2 RLF RLIM RMC1 RMDN1 RMDN2 RMDN3 RMI1 RMI2 RMND1 RMND5A RMND5B RMP64 RNASE2 RNASE4 RNASE6 RNASEH1 RNASEH2B RNASEH2C RNASEK RNASEK-C17orf49 RNASET2
RND2 RNF103 RNF11 RNF111 RNF113A RNF114 RNF115 RNF125 RNF126 RNF130 RNF135 RNF138 RNF139 RNF14 RNF141 RNF144A RNF144B RNF145 RNF146 RNF149 RNF166 RNF168 RNF170 RNF182 RNF187
RNF19A RNF19B RNF2 RNF207 RNF212 RNF213 RNF214 RNF215 RNF216 RNF220 RNF24 RNF25 RNF31 RNF32 RNF38 RNF4 RNF40 RNF41 RNF43 RNF44 RNF6 RNF7 RNFT1 RNFT2 RNGTT
RNH1 RNMT RNPEP RNPEPL1 RNPS1 RO60 ROBO3 ROCK1 ROCK2 ROM1 ROPN1L RP9 RPA3 RPAIN RPAP1 RPAP2 RPEL1 RPF2 RPGR RPGRIP1 RPGRIP1L RPH3AL RPIA RPL10A RPL11
RPL12 RPL13 RPL15 RPL17 RPL17-C18orf32 RPL18 RPL18A RPL19 RPL21 RPL22 RPL22L1 RPL23 RPL23A RPL24 RPL26 RPL27 RPL27A RPL28 RPL29 RPL3 RPL31 RPL32 RPL34 RPL35 RPL36
RPL36A RPL36A-HNRNPH2 RPL36AL RPL37 RPL37A RPL38 RPL39 RPL39L RPL41 RPL5 RPL6 RPLP1 RPLP2 RPN1 RPN2 RPP14 RPP21 RPP25L RPP40 RPRD1A RPRD1B RPRD2 RPRM RPS10 RPS10-NUDT3
RPS12 RPS14 RPS15 RPS16 RPS17 RPS18 RPS19BP1 RPS20 RPS21 RPS24 RPS25 RPS26 RPS27 RPS27A RPS27L RPS28 RPS29 RPS3 RPS3A RPS4X RPS4Y1 RPS5 RPS6 RPS6KA1 RPS6KA3
RPS6KA4 RPS6KA5 RPS6KB1 RPS6KB2 RPS6KC1 RPS7 RPS8 RPS9 RPSA RPTOR RPUSD4 RRAGA RRAGB RRAGC RRAGD RRAS RRAS2 RRBP1 RREB1 RRM1 RRM2B RRN3 RRP1 RRP15 RRP1B
RRP7A RRP8 RRP9 RSAD1 RSAD2 RSBN1 RSBN1L RSF1 RSL24D1 RSPH3 RSRC1 RSRC2 RSRP1 RSU1 RTCA RTCB RTEL1 RTEL1-TNFRSF6B RTKN RTKN2 RTL10 RTN1 RTN3 RTN4 RTN4R
RTTN RUBCN RUBCNL RUFY2 RUFY3 RUMY2 RUNX1 RUNX2 RUNX3 RUSC1 RUSC2 RUSF1 RUVBL1 RUVBL2 RWDD1 RWDD2A RWDD2B RWDD3 RWDD4 RXFP4 RXRA RXRB RXRG RXYLT1 RYBP
RYK S100A10 S100A11 S100A12 S100A2 S100A4 S100A5 S100A6 S100A8 S100A9 S100P S100PBP S1PR2 S1PR3 S1PR4 S1PR5 SAAL1 SAC3D1 SACK1A SACK1G SACM1L SAE1 SAFB SAFB2 SAG
SALL1 SAMD10 SAMD11 SAMD4A SAMD4B SAMD8 SAMM50 SAMSN1 SAMTOR SANBR SAP130 SAP30 SAP30L SAPCD2 SAR1A SAR1B SARAF SARDH SARS2 SART1 SASH3 SASS6 SAT1 SAT2 SATB1
SATB2 SAV1 SAXO2 SAXO4 SAXO5 SAYSD1 SBDS SBF1 SBF2 SBK1 SBNO1 SBNO2 SC5D SCAF1 SCAF11 SCAF4 SCAF8 SCAI SCAMP1 SCAMP3 SCAMP4 SCAMP5 SCAND1 SCAP SCAPER
SCARB1 SCARB2 SCD SCFD1 SCG2 SCIMP SCLT1 SCLY SCML2 SCN1B SCN2A SCN3B SCN4B SCN8A SCNM1 SCNN1A SCO1 SCO2 SCP2 SCPEP1 SCRIB SCRN2 SCRT2 SCUBE1 SCYL1
SCYL2 SCYL3 SDAD1 SDC1 SDC2 SDCBP SDCBP2 SDCCAG8 SDE2 SDF2 SDF4 SDHAF1 SDHAF2 SDHAF3 SDHB SDHC SDK1 SDK2 SDS SDSL SEC11A SEC11C SEC13 SEC14L1 SEC14L2
SEC16A SEC22B SEC22C SEC23A SEC23B SEC23IP SEC24A SEC24B SEC24C SEC31A SEC61A1 SEC61A2 SEC61B SEC62 SEC63 SECISBP2L SECTM1 SEH1L SEL1L3 SELENBP1 SELENOF SELENOM SELENOS SELENOT SELL
SELPLG SEMA3A SEMA3B SEMA3C SEMA3D SEMA3G SEMA4A SEMA4B SEMA4C SEMA4D SEMA5B SEMA7A SENP1 SENP2 SENP3 SENP5 SENP6 SENP7 SEPSECS SEPTIN1 SEPTIN11 SEPTIN2 SEPTIN3 SEPTIN5 SEPTIN7
SEPTIN9 SERBP1 SERF2 SERINC3 SERINC4 SERINC5 SERP1 SERPINA1 SERPINA11 SERPINB1 SERPINB2 SERPINB6 SERPINB8 SERPINB9 SERPINE1 SERPINE2 SERPINF1 SERPINF2 SERPINI1 SERTAD2 SERTAD3 SESN1 SESN2 SESN3 SESTD1
SET SETBP1 SETD1A SETD1B SETD2 SETD3 SETD5 SETD6 SETD7 SETD9 SETDB1 SETDB2 SETMAR SEZ6 SEZ6L SEZ6L2 SF3A1 SF3A2 SF3A3 SF3B2 SF3B5 SF3B6 SFI1 SFMBT1 SFPQ
SFR1 SFSWAP SFT2D1 SFT2D2 SFTA2 SFTPD SFXN1 SFXN2 SGCB SGCE SGF29 SGK1 SGK2 SGK3 SGMS1 SGO1 SGO2 SGPL1 SGPP1 SGSH SGSM1 SGTA SGTB SH2B1 SH2B2
SH2B3 SH2D2A SH2D3C SH2D6 SH2D7 SH3BGR SH3BGRL2 SH3BGRL3 SH3BP1 SH3BP2 SH3BP4 SH3BP5 SH3BP5L SH3D19 SH3GL1 SH3GLB2 SH3KBP1 SH3RF1 SH3TC1 SH3YL1 SHANK2 SHARPIN SHB SHBG SHC1
SHCBP1 SHF SHFL SHISA5 SHKBP1 SHLD2 SHLD3 SHOC2 SHOX2 SHPRH SHQ1 SHROOM1 SIAH1 SIDT2 SIGIRR SIGLEC10 SIGLEC14 SIGLEC15 SIGLEC5 SIGLEC6 SIGLECL1 SIGMAR1 SIK2 SIK3 SIKE1
SIL1 SIMC1 SIN3A SIN3B SINHCAF SIPA1 SIPA1L1 SIPA1L3 SIRAL1 SIRAL2 SIRPA SIRPB1 SIRPB2 SIRPG SIRT1 SIRT3 SIRT4 SIRT6 SIRT7 SIVA1 SIX5 SKA1 SKA3 SKAP2 SKI
SKIC2 SKIC8 SKIDA1 SKIL SKOR1 SKP1 SKP2 SLA SLA2 SLAIN1 SLAIN2 SLAMF7 SLBP SLC11A2 SLC12A2 SLC12A5 SLC12A6 SLC12A8 SLC12A9 SLC13A3 SLC13A5 SLC14A1 SLC14A2 SLC15A3 SLC15A4
SLC16A1 SLC16A10 SLC16A14 SLC16A3 SLC16A5 SLC16A6 SLC16A7 SLC16A9 SLC17A9 SLC19A1 SLC19A2 SLC1A3 SLC1A4 SLC1A5 SLC20A1 SLC22A11 SLC22A15 SLC22A16 SLC22A4 SLC22A5 SLC23A2 SLC24A1 SLC25A1 SLC25A10 SLC25A12
SLC25A13 SLC25A15 SLC25A16 SLC25A19 SLC25A20 SLC25A22 SLC25A23 SLC25A24 SLC25A25 SLC25A28 SLC25A29 SLC25A32 SLC25A33 SLC25A35 SLC25A36 SLC25A37 SLC25A38 SLC25A39 SLC25A40 SLC25A42 SLC25A45 SLC25A5 SLC25A51 SLC25A53 SLC25A6
SLC26A10P SLC26A11 SLC26A2 SLC26A9 SLC27A1 SLC27A3 SLC27A4 SLC27A5 SLC27A6 SLC29A1 SLC29A2 SLC29A3 SLC2A1 SLC2A11 SLC2A14 SLC2A3 SLC2A4 SLC2A4RG SLC2A5 SLC30A1 SLC30A5 SLC30A6 SLC30A7 SLC30A9 SLC31A1
SLC31A2 SLC33A1 SLC33A2 SLC35A1 SLC35A3 SLC35A5 SLC35B1 SLC35B2 SLC35B3 SLC35C1 SLC35D1 SLC35D4 SLC35E1 SLC35E2B SLC35E3 SLC35E4 SLC35F2 SLC35F5 SLC35G1 SLC35H1 SLC36A1 SLC37A1 SLC37A2 SLC38A1 SLC38A10
SLC38A2 SLC38A5 SLC38A6 SLC38A7 SLC39A1 SLC39A10 SLC39A11 SLC39A13 SLC39A3 SLC39A6 SLC39A7 SLC39A8 SLC3A2 SLC41A2 SLC41A3 SLC43A1 SLC44A1 SLC44A4 SLC45A4 SLC46A1 SLC48A1 SLC49A4 SLC4A11 SLC4A1AP SLC4A2
SLC4A7 SLC50A1 SLC51A SLC51B SLC52A2 SLC5A3 SLC60A1 SLC60A2 SLC66A1 SLC66A2 SLC67A1 SLC67A2 SLC6A12 SLC6A6 SLC6A9 SLC71A1 SLC71A2 SLC75A1 SLC7A11 SLC7A5 SLC7A6 SLC7A7 SLC7A8 SLC8B1 SLC9A1
SLC9A5 SLC9A6 SLC9A7 SLC9A8 SLC9B1 SLC9B2 SLC9D1 SLCO2B1 SLCO3A1 SLCO4A1 SLCO4C1 SLF2 SLFN11 SLFN12 SLFN13 SLFN5 SLIT3 SLK SLMAP SLPI SLTM SLX4 SLX9 SMAD1 SMAD2
SMAD3 SMAD4 SMAD5 SMAD6 SMAD7 SMAD9 SMAP1 SMAP2 SMARCA2 SMARCA4 SMARCA5 SMARCAD1 SMARCAL1 SMARCC2 SMARCD1 SMARCD2 SMARCD3 SMARCE1 SMC1A SMC2 SMC3 SMC6 SMCHD1 SMCO4 SMDT1
SMG1 SMG5 SMG6 SMG7 SMG8 SMG9 SMIM10L1 SMIM12 SMIM13 SMIM14 SMIM15 SMIM20 SMIM24 SMIM26 SMIM29 SMIM30 SMIM35 SMIM5 SMIM8 SMOX SMPD1 SMPD2 SMPD3 SMPD4 SMPDL3B
SMS SMTN SMU1 SMURF1 SMURF2 SMYD2 SMYD5 SNAI1 SNAP23 SNAP29 SNAP47 SNAPC2 SNAPC3 SNAPC4 SNAPC5 SNAPIN SNCAIP SNF8 SNRK SNRNP200 SNRNP25 SNRNP27 SNRNP35 SNRNP40 SNRPA1
SNRPB SNRPB2 SNRPC SNRPD1 SNRPD3 SNRPE SNRPF SNRPG SNRPN SNTB1 SNTB2 SNTG1 SNU13 SNUPN SNURF SNX1 SNX10 SNX12 SNX13 SNX14 SNX15 SNX16 SNX18 SNX25 SNX27
SNX29 SNX3 SNX30 SNX33 SNX5 SNX7 SNX8 SNX9 SOAT1 SOBP SOCS2 SOCS3 SOCS4 SOCS5 SOCS6 SOCS7 SOD1 SOD2 SOHLH2 SON SORBS3 SORL1 SORT1 SOS1 SOS2
SOWAHD SOX12 SOX13 SOX18 SOX7 SP1 SP100 SP110 SP140 SP140L SP3 SP4 SP5 SP7 SPACA6 SPACA9 SPAG1 SPAG17 SPAG5 SPAG7 SPAG8 SPAG9 SPART SPAST SPATA1
SPATA13 SPATA17 SPATA20 SPATA2L SPATA4 SPATA6L SPATA7 SPATC1 SPATC1L SPATS2 SPCS1 SPCS2 SPECC1 SPECC1L SPEF2 SPEN SPESP1 SPG21 SPG7 SPHK1 SPHK2 SPI1 SPICE1 SPIDR SPIN1
SPIN2B SPIN4 SPINDOC SPINT1 SPINT2 SPIRE1 SPIRE2 SPMIP4 SPN SPNS1 SPNS2 SPNS3 SPOCD1 SPOCK1 SPOCK2 SPON2 SPOP SPOPL SPP1 SPPL2A SPPL2B SPPL3 SPR SPRED1 SPRED2
SPRING SPRTN SPRY1 SPRY2 SPRY4 SPRYD3 SPRYD4 SPRYD7 SPSB1 SPSB2 SPSB3 SPTAN1 SPTB SPTBN1 SPTBN4 SPTBN5 SPTLC1 SPTLC2 SPTSSB SPTY2D1 SQLE SQOR SQSTM1 SRA1 SRBD1
SRC SRCAP SRCIN1 SRD5A1 SRD5A3 SREBF1 SREBF2 SRF SRFBP1 SRGAP1 SRGAP2C SRGAP3 SRGN SRI SRM SRP14 SRP54 SRP68 SRP72 SRP9 SRPK1 SRPK2 SRR SRRD SRRM1
SRRM2 SRRM3 SRRM5 SRRT SRSF10 SRSF11 SRSF2 SRSF3 SRSF4 SRSF5 SRSF6 SRSF7 SRSF8 SRSF9 SRXN1 SS18 SS18L1 SS18L2 SSB SSBP1 SSBP2 SSBP4 SSC4D SSC5D SSH1
SSH2 SSH3 SSNA1 SSR1 SSR3 SSRP1 SSTR5 SSU72 SSUH2 SSX2IP ST13 ST3GAL1 ST3GAL2 ST3GAL4 ST3GAL5 ST3GAL6 ST6GAL1 ST6GALNAC4 ST6GALNAC6 ST7 ST7L ST8SIA1 STAB1 STAC STAG2
STAM2 STAP1 STAR STARD10 STARD3 STARD4 STARD6 STARD7 STAT1 STAT2 STAT3 STAT5A STAT5B STAT6 STAU1 STAU2 STBD1 STC2 STEAP1 STEAP2 STEAP4 STEEP1 STIL STIM1 STIM2
STIMATE STIMATE-MUSTN1 STING1 STIP1 STK10 STK11 STK11IP STK16 STK17A STK17B STK24 STK25 STK26 STK32C STK33 STK35 STK36 STK38 STK38L STK4 STK40 STKLD1 STMN1 STMN3 STMP1
STN1 STOM STOML1 STOML2 STON2 STOX1 STPG1 STRADA STRBP STRIP1 STRIP2 STRN STRN4 STT3B STUM STX10 STX11 STX16 STX16-NPEPL1 STX18 STX3 STX4 STX5 STX6 STX7
STX8 STXBP1 STXBP2 STXBP3 STXBP5 STYK1 STYX STYXL1 SUB1 SUCO SUDS3 SUFU SUGCT SUGP1 SUGP2 SULT1C2 SULT6B1 SUMF1 SUMO1 SUMO2 SUN2 SUPT16H SUPT20H SUPT3H SUPT4H1
SUPT5H SUPT6H SUPT7L SUPV3L1 SURF1 SURF4 SUSD1 SUSD4 SUSD6 SUV39H1 SUV39H2 SUZ12 SVBP SVIL SVIP SVOP SVOPL SWAP70 SWSAP1 SYAP1 SYBU SYCE2 SYCE3 SYDE2 SYF2
SYK SYMPK SYN1 SYN3 SYNCRIP SYNE1 SYNGAP1 SYNGR1 SYNGR2 SYNGR4 SYNJ1 SYNJ2 SYNM SYNPO SYNRG SYP SYPL1 SYS1 SYS1-DBNDD2 SYT1 SYT11 SYT17 SYT7 SYT8 SYTL1
SYTL3 SYVN1 SZRD1 TAB1 TAB2 TACC1 TACC3 TACO1 TADA1 TADA2B TADA3 TAF1 TAF10 TAF11 TAF12 TAF15 TAF1A TAF1B TAF1C TAF2 TAF4 TAF4B TAF5 TAF5L TAF6L
TAF8 TAF9 TAF9B TAFA2 TAFAZZIN TAGAP TAGLN2 TAL1 TALDO1 TAMALIN TAMM41 TANGO6 TAOK1 TAOK2 TAOK3 TAP1 TAP2 TAPBP TAPT1 TARBP2 TARDBP TARS1 TARS2 TARS3 TAS1R1
TASOR TASOR2 TATDN1 TATDN2 TATDN3 TAX1BP1 TBC1D1 TBC1D10A TBC1D10B TBC1D10C TBC1D13 TBC1D14 TBC1D15 TBC1D16 TBC1D19 TBC1D2 TBC1D20 TBC1D22A TBC1D24 TBC1D25 TBC1D2B TBC1D30 TBC1D4 TBC1D5 TBC1D7
TBC1D8 TBC1D8B TBC1D9 TBC1D9B TBCB TBCC TBCCD1 TBCE TBCEL TBK1 TBKBP1 TBL1X TBL1XR1 TBL3 TBP TBPL1 TBX10 TBX15 TBX3 TBX6 TBXAS1 TCAF1 TCAF2C TCEA1 TCEA2
TCEANC TCEANC2 TCERG1 TCF12 TCF3 TCF4 TCF7 TCF7L2 TCFL5 TCHP TCIRG1 TCN1 TCN2 TCP11L2 TCTN1 TCTN3 TDG TDP1 TDP2 TDRD3 TDRD7 TDRKH TEAD1 TEAD3 TEAD4
TECPR1 TECPR2 TEDC1 TEDC2 TEF TEFM TEN1 TENM3 TENT2 TENT4A TENT5A TENT5C TEP1 TEPSIN TERF2 TERT TES TESC TESK2 TESMIN TESPA1 TET1 TET2 TET3 TEX10
TEX14 TEX2 TEX22 TEX261 TEX264 TEX30 TEX38 TEX48 TEX9 TF TFAM TFAP2A TFAP4 TFB2M TFCP2 TFDP1 TFDP2 TFE3 TFEB TFF3 TFIP11 TFR2 TFRC TGDS TGFA
TGFB1 TGFB2 TGFBI TGFBR1 TGFBR2 TGFBR3 TGFBR3L TGFBRAP1 TGIF1 TGIF2 TGIF2-RAB5IF TGM2 TGM5 TGOLN2 THADA THAP12 THAP3 THAP6 THAP7 THAP8 THBS1 THBS3 THEM4 THEM6 THG1L
THOC1 THOC5 THOC6 THOC7 THOP1 THRAP3 THRB THSD4 THUMPD1 THUMPD3 THYN1 TIA1 TIAL1 TICAM2 TIFA TIGAR TIGD1 TIGD2 TIGD6 TIMCC TIMM10 TIMM10B TIMM13 TIMM17A TIMM21
TIMM29 TIMM44 TIMM50 TIMMDC1 TIMP1 TIMP2 TINAGL1 TINF2 TIPARP TIPE1 TIPE2 TIPIN TIRAP TJAP1 TJP3 TK1 TK2 TKFC TKT TLCD1 TLCD3B TLCD4 TLCD4-RWDD3 TLDC2 TLE1
TLE3 TLE4 TLK1 TLK2 TLL1 TLL2 TLN1 TLN2 TLNRD1 TLR1 TLR4 TLR5 TLR6 TLR9 TM2D1 TM2D2 TM2D3 TM4SF1 TM4SF19 TM6SF1 TM7SF2 TM7SF3 TM9SF1 TM9SF2 TM9SF3
TMA16 TMA7 TMBIM1 TMBIM4 TMBIM6 TMC4 TMC6 TMC7 TMC8 TMCC1 TMCC2 TMCC3 TMCO1 TMCO6 TMED10 TMED2 TMED3 TMED5 TMED7 TMED9 TMEFF1 TMEM101 TMEM105 TMEM106B TMEM106C
TMEM11 TMEM117 TMEM120A TMEM120B TMEM121 TMEM123 TMEM126A TMEM127 TMEM129 TMEM130 TMEM131L TMEM134 TMEM135 TMEM138 TMEM143 TMEM144 TMEM147 TMEM14A TMEM14C TMEM150A TMEM150B TMEM154 TMEM156 TMEM161A TMEM161B
TMEM168 TMEM169 TMEM170A TMEM170B TMEM175 TMEM177 TMEM179B TMEM18 TMEM182 TMEM184A TMEM184B TMEM187 TMEM198 TMEM201 TMEM203 TMEM205 TMEM208 TMEM214 TMEM216 TMEM220 TMEM222 TMEM223 TMEM230 TMEM234 TMEM237
TMEM242 TMEM243 TMEM245 TMEM248 TMEM250 TMEM253 TMEM255A TMEM255B TMEM259 TMEM266 TMEM267 TMEM268 TMEM33 TMEM35B TMEM37 TMEM38B TMEM39A TMEM39B TMEM41A TMEM41B TMEM44 TMEM50B TMEM51 TMEM52B TMEM59
TMEM60 TMEM62 TMEM63A TMEM63B TMEM65 TMEM69 TMEM70 TMEM71 TMEM74 TMEM79 TMEM80 TMEM82 TMEM86A TMEM87A TMEM87B TMEM9 TMEM91 TMEM9B TMIGD3 TMLHE TMOD1 TMOD3 TMPO TMPPE TMPRSS6
TMPRSS9 TMSB10 TMSB4X TMT1A TMTC2 TMTC4 TMUB1 TMUB2 TMX1 TMX3 TMX4 TNC TNF TNFAIP2 TNFAIP3 TNFRSF10A TNFRSF10B TNFRSF11A TNFRSF12A TNFRSF14 TNFRSF19 TNFRSF1A TNFRSF21 TNFRSF4 TNFRSF8
TNFRSF9 TNFSF13 TNFSF13B TNFSF14 TNFSF4 TNFSF9 TNIK TNIP1 TNIP2 TNK2 TNKS2 TNNI2 TNNI3K TNNT1 TNPO1 TNPO2 TNRC18 TNRC6A TNRC6B TNRC6C TNS1 TNS2 TNS3 TOB1 TOB2
TOE1 TOGARAM1 TOLLIP TOM1 TOM1L2 TOMM20 TOMM20L TOMM22 TOMM34 TOMM5 TOMM6 TOP1 TOP2B TOP3B TOPBP1 TOR1A TOR1AIP1 TOR1AIP2 TOR2A TOR3A TOR4A TOX TOX4 TP53 TP53BP1
TP53BP2 TP53I13 TP53I3 TP53INP1 TP53INP2 TP53RK TP53TG5 TPBG TPCN1 TPD52 TPD52L2 TPGS1 TPGS2 TPI1 TPK1 TPM1 TPM3 TPM4 TPMT TPP1 TPP2 TPPP2 TPRA1 TPRG1 TPRG1L
TPRKB TPRN TPST1 TPST2 TPT1 TRA2A TRA2B TRABD TRABD2A TRABD2B TRAC TRADD TRAF1 TRAF3 TRAF3IP2 TRAF3IP3 TRAF4 TRAF6 TRAF7 TRAFD1 TRAIP TRAJ10 TRAJ30 TRAJ53 TRAJ54
TRAJ6 TRAJ7 TRAK1 TRAM1 TRAM2 TRANK1 TRAP1 TRAPPC1 TRAPPC10 TRAPPC11 TRAPPC12 TRAPPC13 TRAPPC14 TRAPPC2 TRAPPC2B TRAPPC2L TRAPPC3 TRAPPC4 TRAPPC5 TRAPPC6B TRAPPC8 TRAV10 TRAV36DV7 TRBC2 TRBV12-5
TRBV13 TRBV14 TRBV25-1 TRBV27 TRBV6-6 TRBV7-3 TRDMT1 TRDV2 TREM1 TREML2 TREML4 TRERF1 TREX1 TRGJP1 TRGV3 TRGV8 TRIAP1 TRIB1 TRIB2 TRIB3 TRIM13 TRIM14 TRIM2 TRIM23 TRIM24
TRIM25 TRIM26 TRIM27 TRIM28 TRIM29 TRIM36 TRIM37 TRIM38 TRIM39 TRIM4 TRIM41 TRIM44 TRIM46 TRIM47 TRIM50 TRIM52 TRIM56 TRIM58 TRIM6 TRIM6-TRIM34 TRIM65 TRIM67 TRIM69 TRIM74 TRIM8
TRIM9 TRIOBP TRIP10 TRIP11 TRIP12 TRIP13 TRIP4 TRIP6 TRMO TRMT1 TRMT10B TRMT10C TRMT11 TRMT112 TRMT13 TRMT2A TRMT2B TRMT44 TRMT5 TRMT6 TRMT61A TRMT61B TRMU TRNAU1AP TRNP1
TRNT1 TRPC3 TRPC4AP TRPM2 TRPM4 TRPM7 TRPT1 TRPV2 TRRAP TRUB1 TRUB2 TSC1 TSC22D2 TSC22D3 TSC22D4 TSEN15 TSEN2 TSEN34 TSEN54 TSFM TSG101 TSGA10 TSGA10IP TSHZ1 TSHZ3
TSKU TSLIG2 TSLIG3B TSLIG3C TSN TSNARE1 TSNAX TSNAX-DISC1 TSPAN10 TSPAN14 TSPAN32 TSPAN4 TSPAN5 TSPOAP1 TSR2 TSR3 TSSC4 TSSK3 TSSK6 TST TSTD1 TSTD3P TTBK2 TTC12 TTC14
TTC17 TTC19 TTC21A TTC21B TTC22 TTC23 TTC23L TTC28 TTC3 TTC32 TTC33 TTC38 TTC39A TTC39C TTC4 TTC5 TTC7A TTC7B TTC9C TTF1 TTI1 TTI2 TTK TTL TTLL1
TTLL11 TTLL12 TTLL4 TTLL5 TTLL9 TTPAL TTR TTYH2 TTYH3 TUBA1A TUBA1B TUBA1C TUBA4A TUBA4B TUBA8 TUBB TUBB2A TUBB3 TUBB4B TUBD1 TUBE1 TUBG1 TUBGCP2 TUBGCP3 TUBGCP4
TUBGCP6 TUFM TULP3 TULP4 TUT1 TUT4 TUT7 TVP23B TVP23C TWF1 TWF2 TWIST1 TWSG1 TXN2 TXNDC11 TXNDC12 TXNDC15 TXNDC16 TXNDC17 TXNDC5 TXNDC9 TXNIP TXNL1 TXNL4A TXNRD1
TXNRD2 TYK2 TYMP TYMS TYRO3 TYROBP TYSND1 TYW3 TYW5 TZMP1 U2AF1L4 U2AF2 U2SURP UAP1 UBA1 UBA2 UBA3 UBA52 UBA7 UBAC1 UBAC2 UBALD1 UBALD2 UBAP1 UBAP1L
UBAP2 UBAP2L UBASH3B UBB UBC UBE2A UBE2B UBE2D1 UBE2D2 UBE2D3 UBE2E1 UBE2E3 UBE2F UBE2F-SCLY UBE2G1 UBE2G2 UBE2H UBE2I UBE2J1 UBE2J2 UBE2K UBE2L3 UBE2L5 UBE2L6 UBE2Q1
UBE2Q2 UBE2R2 UBE2V1 UBE2V2 UBE2W UBE2Z UBE3A UBE3D UBE4A UBE4B UBIAD1 UBL3 UBL4A UBL5 UBL7 UBN1 UBN2 UBOX5 UBQLN1 UBQLN2 UBQLN4 UBR1 UBR3 UBR4 UBR5
UBR7 UBTD1 UBTF UBXN1 UBXN10 UBXN2A UBXN2B UBXN4 UBXN6 UBXN7 UCHL3 UCHL5 UCK2 UCKL1 UCN2 UCP2 UEVLD UFC1 UFD1 UFL1 UFSP1 UGCG UGGT1 UGGT2 UGP2
UGT2A3 UGT2B10 UGT2B4 UGT2B7 UHMK1 UHRF1 UHRF2 UIMC1 ULBP1 ULK3 ULK4 UMAD1 UMODL1 UMPS UNC13D UNC45A UNC50 UNC5B UNC5C UNC79 UNC93B1 UNKL UPF1 UPF2 UPF3A
UPK2 UPK3BL1 UPP1 UPP2 UQCC1 UQCC5 UQCC6 UQCR10 UQCRC1 UQCRH URB1 URB2 URGCP URGCP-MRPS24 URM1 UROD USB1 USE1 USF1 USF2 USH1G USHBP1 USO1 USP12 USP13
USP14 USP15 USP16 USP18 USP19 USP2 USP20 USP22 USP24 USP25 USP27X USP28 USP3 USP30 USP31 USP32 USP33 USP34 USP36 USP38 USP39 USP4 USP41P USP42 USP45
USP47 USP48 USP49 USP53 USP54 USP6NL USP7 USP9X USPL1 UTP14A UTP18 UTP25 UTP3 UTP4 UTP6 UTRN UTS2B UVRAG UVSSA UXS1 VAMP1 VAMP2 VAMP4 VAMP8 VANGL1
VARS1 VARS2 VASP VAT1 VAV1 VAV2 VAV3 VCF1 VCF2 VCL VCP VCPIP1 VCPKMT VDAC1 VDAC2 VEGFA VEZF1 VGF VGLL4 VILL VIM VIRMA VKORC1 VKORC1L1 VMA12
VMAC VMP1 VNN3P VOPP1 VPS11 VPS13B VPS13C VPS13D VPS16 VPS18 VPS25 VPS26C VPS28 VPS29 VPS33A VPS33B VPS35L VPS36 VPS37B VPS37C VPS37D VPS39 VPS45 VPS4A VPS51
VPS52 VPS53 VPS54 VPS72 VPS9D1 VRK1 VRK2 VRTN VSIG10 VSIG10L VSIG8 VSIR VTA1 VTI1A VWA5A VWA7 VWA8 VWCE VWDE WARS1 WAS WASHC2A WASHC2C WASHC4 WASHC5
WASL WBP1 WBP1L WBP2 WBP4 WDFY1 WDFY2 WDFY3 WDFY4 WDHD1 WDPCP WDR11 WDR12 WDR18 WDR20 WDR24 WDR25 WDR26 WDR31 WDR35 WDR36 WDR37 WDR38 WDR4 WDR41
WDR45 WDR45B WDR47 WDR48 WDR5 WDR53 WDR55 WDR5B WDR6 WDR62 WDR7 WDR70 WDR73 WDR74 WDR76 WDR81 WDR82 WDR83 WDR83OS WDR87 WDR89 WDR90 WDR91 WDR93 WDTC1
WEE1 WFDC3 WHR1 WIPF1 WIPF2 WIPI1 WIZ WNT1 WNT10A WNT10B WNT2B WNT5B WRAP53 WRAP73 WRNIP1 WSB1 WSB2 WTAP WTIP WWC1 WWC2 WWOX WWP2 XBP1 XKR5
XKR7 XKR9 XPC XPNPEP1 XPNPEP3 XPO1 XPO4 XPO5 XPO6 XPOT XRN1 XRN2 XRRA1 XTBD1 XXYLT1 XYLB XYLT1 YAE1 YAF2 YAP1 YARS1 YBEY YBX1 YBX3 YDJC
YEATS2 YES1 YIF1B YIPF2 YIPF3 YJU2 YJU2B YKT6 YLPM1 YME1L1 YOD1 YPEL5 YRDC YTHDC1 YTHDC2 YTHDF1 YTHDF2 YWHAB YWHAG YWHAH YWHAQ YWHAZ YY1 YY1AP1 ZAR1L
ZBBX ZBED1 ZBED11 ZBED4 ZBED5 ZBED6 ZBED8L ZBP1 ZBTB1 ZBTB10 ZBTB12 ZBTB14 ZBTB16 ZBTB17 ZBTB18 ZBTB2 ZBTB20 ZBTB22 ZBTB24 ZBTB25 ZBTB26 ZBTB35 ZBTB37 ZBTB38 ZBTB39
ZBTB4 ZBTB40 ZBTB44 ZBTB45 ZBTB47 ZBTB48 ZBTB7B ZBTB7C ZBTB9 ZC2HC1C ZC3H10 ZC3H11A ZC3H12A ZC3H12D ZC3H13 ZC3H14 ZC3H18 ZC3H3 ZC3H4 ZC3H6 ZC3H7A ZC3H7B ZC3H8 ZC3HC1 ZC4H2
ZCCHC10 ZCCHC12 ZCCHC14 ZCCHC17 ZCCHC2 ZCCHC24 ZCCHC4 ZCCHC8 ZCCHC9 ZCRB1 ZCWPW1 ZCWPW2 ZDHHC1 ZDHHC11 ZDHHC13 ZDHHC14 ZDHHC17 ZDHHC18 ZDHHC2 ZDHHC20 ZDHHC23 ZDHHC3 ZDHHC4 ZDHHC6 ZDHHC7
ZDHHC9 ZEB1 ZEB2 ZER1 ZFAND2A ZFAND2B ZFAND3 ZFAND4 ZFAND5 ZFAND6 ZFHX2 ZFHX3 ZFP36 ZFP36L1 ZFP36L2 ZFP62 ZFP64 ZFP90 ZFP91 ZFP91-CNTF ZFPL1 ZFPM1 ZFTA ZFX ZFYVE1
ZFYVE16 ZFYVE27 ZFYVE28 ZFYVE9 ZGLP1 ZGPAT ZHX1 ZKSCAN1 ZKSCAN2 ZKSCAN3 ZKSCAN4 ZKSCAN8 ZMAT1 ZMAT3 ZMAT5 ZMIZ1 ZMIZ2 ZMYM2 ZMYM3 ZMYM4 ZMYM5 ZMYM6 ZMYND8 ZNF101 ZNF106
ZNF117 ZNF136 ZNF138 ZNF140 ZNF142 ZNF143 ZNF146 ZNF148 ZNF155 ZNF16 ZNF165 ZNF174 ZNF175 ZNF180 ZNF181 ZNF184 ZNF185 ZNF189 ZNF195 ZNF2 ZNF20 ZNF200 ZNF207 ZNF212 ZNF217
ZNF219 ZNF221 ZNF223 ZNF224 ZNF225 ZNF23 ZNF230 ZNF24 ZNF25 ZNF250 ZNF251 ZNF26 ZNF260 ZNF263 ZNF264 ZNF267 ZNF268 ZNF274 ZNF276 ZNF277 ZNF28 ZNF280B ZNF280C ZNF280D ZNF282
ZNF286A ZNF292 ZNF296 ZNF3 ZNF304 ZNF316 ZNF318 ZNF319 ZNF326 ZNF333 ZNF337 ZNF33A ZNF34 ZNF341 ZNF343 ZNF35 ZNF354A ZNF354B ZNF367 ZNF384 ZNF385A ZNF391 ZNF394 ZNF395 ZNF396
ZNF397 ZNF398 ZNF408 ZNF410 ZNF414 ZNF425 ZNF428 ZNF436 ZNF438 ZNF439 ZNF441 ZNF443 ZNF444 ZNF445 ZNF449 ZNF451 ZNF460 ZNF48 ZNF486 ZNF488 ZNF490 ZNF496 ZNF497 ZNF500 ZNF501
ZNF503 ZNF507 ZNF511 ZNF511-PRAP1 ZNF512 ZNF514 ZNF517 ZNF518A ZNF519 ZNF521 ZNF529 ZNF530 ZNF543 ZNF544 ZNF554 ZNF555 ZNF558 ZNF561 ZNF562 ZNF563 ZNF564 ZNF565 ZNF574 ZNF575 ZNF576
ZNF579 ZNF580 ZNF581 ZNF584 ZNF589 ZNF592 ZNF593 ZNF596 ZNF598 ZNF599 ZNF605 ZNF608 ZNF609 ZNF616 ZNF619 ZNF620 ZNF621 ZNF622 ZNF623 ZNF627 ZNF629 ZNF638 ZNF639 ZNF641 ZNF644
ZNF646 ZNF649 ZNF652 ZNF653 ZNF654 ZNF655 ZNF664 ZNF668 ZNF670 ZNF670-ZNF695 ZNF672 ZNF675 ZNF687 ZNF69 ZNF691 ZNF692 ZNF696 ZNF697 ZNF7 ZNF700 ZNF703 ZNF704 ZNF706 ZNF707 ZNF709
ZNF710 ZNF713 ZNF721 ZNF737 ZNF74 ZNF746 ZNF747 ZNF75D ZNF76 ZNF766 ZNF768 ZNF770 ZNF771 ZNF773 ZNF775 ZNF778 ZNF780A ZNF783 ZNF786 ZNF787 ZNF789 ZNF79 ZNF791 ZNF8 ZNF800
ZNF821 ZNF827 ZNF83 ZNF830 ZNF839 ZNF84 ZNF843 ZNF844 ZNF846 ZNF852 ZNF853 ZNF860 ZNF878 ZNF92 ZNFX1 ZNHIT1 ZNHIT2 ZNHIT6 ZNRF1 ZNRF2 ZNRF3 ZPR1 ZRANB3 ZRSR2 ZSCAN12
ZSCAN16 ZSCAN20 ZSCAN22 ZSCAN23 ZSCAN25 ZSCAN26 ZSCAN29 ZSCAN30 ZSCAN31 ZSCAN32 ZSCAN9 ZSWIM3 ZSWIM5 ZSWIM6 ZSWIM7 ZSWIM8 ZSWIM9 ZW10 ZXDC ZYX ZZEF1 ZZZ3
